Organism: Homo sapiens
Source: miEAA, miRPathDB GO Biological process mature

microRNAs (6):
- hsa-miR-128-1-5p
- hsa-miR-29a-3p
- hsa-miR-29b-3p
- hsa-miR-30b-5p
- hsa-miR-6740-5p
- hsa-miR-9-5p

microRNA set: aorta morphogenesis
